regulation of cellular localization
Bos taurus, Gene Ontology annotations

Any process that modulates the frequency, rate or extent of a process in which a cell, a substance, or a cellular entity is transported to, or maintained in a specific location within or in the membrane of a cell.

Identifier: GO:0060341
Synonyms: regulation of cellular localisation
Parent terms: is a regulation of localization; is a regulation of cellular process
Regulates: regulates cellular localization
Child terms with annotated genes: regulation of calcium ion transport into cytosol (3); regulation of intracellular transport (135); regulation of insulin secretion involved in cellular response to glucose stimulus (23); regulation of protein targeting to membrane (16); regulation of plasma membrane raft polarization (1); regulation of protein localization to membrane (91); regulation of ribonucleoprotein complex localization (6)
Aspect: biological process
Evidence codes: IBA biological aspect of ancestor; ISS sequence or structural similarity

Genes annotated directly (3):
- CAMK2D (calcium/calmodulin dependent protein kinase II delta): involved in, ISS
- PARD6A (par-6 family cell polarity regulator alpha): involved in, IBA
- PARD6B (par-6 family cell polarity regulator beta): involved in, IBA

Further genes annotated to more specific terms (253):
SEPTIN8, DSG3, PRR5L, ZDHHC7, GPC2, ZDHHC5, RFX6, LOC101905399, FKBP1B, CNST, CLIP3, ALKBH5, BAIAP3, DSG1, P2RX4, LAMP1, SLC9B2, STX3, DMTN, ECT2, NKD2, PCM1, FRAT1, CIB1, PGRMC1,
OAZ1, NDEL1, MSN, SH3TC2, FERMT1, MLLT6, LZTFL1, CHMP3, RACK1, RAB11A, SFN, EFCAB7, C2CD5, SHISA6, NUS1, ACSL3, GSK3B, MFF, G3MWX2, INPP5F, PRKCD, FAM76B, PRKACA, DPP10, TRPM5,
YWHAE, EFNA5, EHD1, MX2, PKP1, PIM3, RAB11B, DHX9, TMEM108, ZDHHC2, PTPN14, MUSK, CPSF6, TARDBP, BARD1, AGR2, ATP2A1, SIRT7, PLA2G3, ARHGAP44, RDX, PDZK1, BRSK2, EPHA3, ACTN2,
VAMP4, JUP, AKT1, PLS1, STX11, RAP1A, WNK1, TCAF2, PRKD1, AKAP8L, ZC3H11A, UFM1, MIEF2, PTPN22, GPLD1, RUFY3, ICE1, STAC, RINT1, ITGA3, CLN3, SPAG5, NETO2, ATP2B4, GCG,
YWHAB, RIPOR1, RBM4, GPER1, ATP2C1, RAB23, ARHGEF16, PPP2R5A, LYPLA1, ERBB2, CDK5, OGT, SPTBN1, INSIG1, CHP2, DNAJC13, CSK, PTPN1, LRP4, WNK4, MMP14, ADAM10, EGFR, STK11, PML,
CACNA2D1, ARV1, LEP, ITGB1, PDPK1, NEDD4, PPP3CB, HRAS, KIF5B, NRDE2, CRYAB, ATP9A, NDRG4, TBC1D20, MAP2K1, ITGB1BP1, TMEM97, RIOK2, INPP5K, RAB21, GABARAP, SRC, PARK7, PIK3CA, CDK16,
HCLS1, MESD, TRIM28, CRIPT, AKAP5, LRRK2, CHP1, CEP131, GAS1, NUP214, RUFY4, TCAF1, FYN, RNF139, ZPR1, MEST, WNK3, PICALM, TMED2, ADRA2A, NETO1, STAC2, SNX12, TPR, VTI1B,
SIRT6, VPS35, SETD2, APOD, VPS4A, HDAC3, ABCA2, GPC4, EP300, PKDCC, ABCA12, PLN, SCP2, SORL1, BORCS5, NSUN2, TGFB1, CAMK1, NR1H4, TMEM53, MLXIPL, EIPR1, CABP1, ADCY5, ARHGAP1,
DYNLT2B, ARFIP1, CDH1, PIK3R1, OAZ3, KCNB1, KIF20B, RAC1, PIK3R2, ARF6, PRKCI, CD81, YIPF5, MAP2K2, XPO4, NUMB, PTPN23, GSN, GRK2, RBM22, ABCC8, FZD9, EZR, NUP153, DAG1,
DYNC1H1, GPC1, ALDH7A1, LRP1, ACTB, MRAP2, ZFAND1, TRAF6, B3GAT3, CAMK2B, CACNG4, UHMK1, PID1, MLC1, ZC3H12A, EPO, BAG3, POPDC1, LAMA1, STAC3, NR1D1, CEP290, PCNT, RAMP3, OAZ2,
NCBP2, GDI1, CRYAA
